microRNA set: positive regulation of dendritic spine maintenance (GO:1902952)
Species: Homo sapiens
Database: miEAA, GO Annotations indirect mature

microRNAs (32):
hsa-miR-145-5p, hsa-miR-18a-5p, hsa-miR-1908-5p, hsa-miR-199a-3p, hsa-miR-199a-5p, hsa-miR-218-5p, hsa-miR-29a-3p, hsa-miR-29b-3p, hsa-miR-29c-3p, hsa-miR-30c-5p, hsa-miR-3127-3p, hsa-miR-3609, hsa-miR-3912-3p, hsa-miR-412-3p, hsa-miR-432-5p, hsa-miR-4477a, hsa-miR-4506, hsa-miR-520g-3p, hsa-miR-520h, hsa-miR-544a, hsa-miR-548ah-5p, hsa-miR-5682, hsa-miR-5702, hsa-miR-642a-5p, hsa-miR-6751-5p,
hsa-miR-6752-5p, hsa-miR-6756-3p, hsa-miR-6803-5p, hsa-miR-6835-5p, hsa-miR-6842-5p, hsa-miR-6871-3p, hsa-miR-7110-5p
